Gene set: CYP2S1
Species: Homo sapiens
Database: Harmonizome dataset Pathway Commons Protein-Protein Interactions
Description: cytochrome P450, family 2, subfamily S, polypeptide 1. This gene encodes a member of the cytochrome P450 superfamily of enzymes. The cytochrome P450 proteins are monooxygenases which catalyze many reactions involved in drug metabolism and synthesis of cholesterol, steroids and other lipids. This protein localizes to the endoplasmic reticulum. In rodents, the homologous protein has been shown to metabolize certain carcinogens; however, the specific function of the human protein has not been determined. [provided by RefSeq, Jul 2008] (NCBI Entrez Gene Database, 29785)
Link: http://www.ncbi.nlm.nih.gov/gene/29785
Set type: interacting protein
Association: protein-protein associations from low-throughput or high-throughput protein-protein interaction data
Measurement: association by data aggregation

Genes (3):
- CDK2 (cyclin dependent kinase 2)
- ADAMTSL4 (ADAMTS like 4)
- UBC (ubiquitin C)
